Phenotype: abnormal liver regeneration
Species: Mus musculus
Database: Mouse Genome Informatics, Mammalian Phenotype annotations of single-gene genotypes
Description: anomaly in the renewal, repair, and/or regrowth of liver tissue following injury or disease
Identifier: MP:0002658
Synonyms: abnormal hepatic regeneration
Parent terms: is a abnormal liver physiology
Child terms with annotated genes: enhanced liver regeneration (4); impaired liver regeneration (17); delayed liver regeneration (4)

Genes whose perturbation gives this phenotype (5):
- Fah (fumarylacetoacetate hydrolase): Fah<tm1Mgo>/Fah<tm1Mgo> PMID:18598944
- Pcsk9 (proprotein convertase subtilisin/kexin type 9): Pcsk9<tm1.2Prat>/Pcsk9<tm1.2Prat> PMID:18666258
- Acox1 (acyl-Coenzyme A oxidase 1, palmitoyl): Acox1<tm1Jkr>/Acox1<tm1Jkr> PMID:9624157
- Serpinc1 (serine (or cysteine) peptidase inhibitor, clade C (antithrombin), member 1): Serpinc1<tm1Dwr>/Serpinc1<tm1Dwr> PMID:14592998
- Ccng1 (cyclin G1): Ccng1<tm1Sst>/Ccng1<tm1Sst> PMID:12668979

Further genes annotated to more specific terms (22):
Abtb2, Baz2b, C3, C3ar1, Cav1, Ccndbp1, Cebpb, Clspn, Crem, Dguok, Egr1, Gfer, Igfbp1, Il6, Jak1, Mgat3, Nfe2l2, Nme1, Reg2, Slc39a14, Tcra-J, Timp3
